Set: negative regulation of cell adhesion
Species: Homo sapiens
Database: Harmonizome dataset GO Biological Process Annotations 2025
Description: Any process that stops, prevents, or reduces the frequency, rate or extent of cell adhesion. (Gene Ontology, GO_0007162)
Link: http://amigo.geneontology.org/amigo/term/GO:0007162
Set type: biological process
Association: gene-biological process associations from curated gene annotations
Measurement: association by literature curation

Genes (68):
- JAM3 (junctional adhesion molecule 3)
- CX3CL1 (C-X3-C motif chemokine ligand 1)
- ERBB3 (erb-b2 receptor tyrosine kinase 3)
- PLG (plasminogen)
- LPXN (leupaxin)
- SLC48A1 (solute carrier family 48 member 1)
- TGFBI (transforming growth factor beta induced)
- MIA3 (MIA SH3 domain ER export factor 3)
- PTPRU (protein tyrosine phosphatase receptor type U)
- CDH13 (cadherin 13)
- CYP1B1 (cytochrome P450 family 1 subfamily B member 1)
- FZD7 (frizzled class receptor 7)
- ACVRL1 (activin A receptor like type 1)
- RIPOR2 (RHO family interacting cell polarization regulator 2)
- PLXNC1 (plexin C1)
- DEFB118 (defensin beta 118)
- PLXNB2 (plexin B2)
- KNG1 (kininogen 1)
- PLXNB3 (plexin B3)
- SYNGAP1 (synaptic Ras GTPase activating protein 1)
- ARHGDIG (Rho GDP dissociation inhibitor gamma)
- SNAI2 (snail family transcriptional repressor 2)
- GTPBP4 (GTP binding protein 4)
- PPP1R9B (protein phosphatase 1 regulatory subunit 9B)
- PODXL (podocalyxin like)
- SEMA4D (semaphorin 4D)
- GCNT2 (glucosaminyl (N-acetyl) transferase 2 (I blood group))
- TBCD (tubulin folding cofactor D)
- EPHB2 (EPH receptor B2)
- ANGPT1 (angiopoietin 1)
- CORO2B (coronin 2B)
- PTK2 (protein tyrosine kinase 2)
- DMTN (dematin actin binding protein)
- DUSP12 (dual specificity phosphatase 12)
- NF2 (NF2, moesin-ezrin-radixin like (MERLIN) tumor suppressor)
- DSCAM (DS cell adhesion molecule)
- SPINT2 (serine peptidase inhibitor, Kunitz type 2)
- FZD4 (frizzled class receptor 4)
- JAG1 (jagged canonical Notch ligand 1)
- MUC21 (mucin 21, cell surface associated)
- PDE3B (phosphodiesterase 3B)
- B4GALNT2 (beta-1,4-N-acetyl-galactosaminyltransferase 2 (SID blood group))
- MUC1 (mucin 1, cell surface associated)
- PTPRC (protein tyrosine phosphatase receptor type C)
- ADAM10 (ADAM metallopeptidase domain 10)
- WNT1 (Wnt family member 1)
- FZR1 (fizzy and cell division cycle 20 related 1)
- NEXMIF (neurite extension and migration factor)
- SIPA1 (signal-induced proliferation-associated 1)
- ADAMDEC1 (ADAM like decysin 1)
- CD164 (CD164 molecule)
- MDK (midkine)
- FBLN1 (fibulin 1)
- NOTCH1 (notch receptor 1)
- SPOCK1 (SPARC (osteonectin), cwcv and kazal like domains proteoglycan 1)
- RND1 (Rho family GTPase 1)
- PLXND1 (plexin D1)
- RHOA (ras homolog family member A)
- ACER2 (alkaline ceramidase 2)
- ITGB1BP1 (integrin subunit beta 1 binding protein 1)
- DACT2 (dishevelled binding antagonist of beta catenin 2)
- CBLL1 (Cbl proto-oncogene like 1)
- PLXNB1 (plexin B1)
- EPHA4 (EPH receptor A4)
- ADAM22 (ADAM metallopeptidase domain 22)
- SERPINE1 (serpin family E member 1)
- SEMA5A (semaphorin 5A)
- SEMA6A (semaphorin 6A)
